Set: PMC2970576__F5
Species: Homo sapiens
Database: Harmonizome dataset PFOCR Pathway Figure Associations 2023
Description: Analysis of gene expression in CD44+/CD24- MCF-7/ADR cell population by TaqMan Low-Density Array and Ingenuity Pathway analysis (Pathway Figure Optical Character Recognition, )
Study: PMC2970576
Link: https://pfocr.wikipathways.org/figures/PMC2970576__F5.html
Set type: pathway

Genes (44):
FAS GBP1 CDK4 FASLG IKBKB ESR2 LBR CEBPD JUN TP63 TCF7L2 ADRB2 HSPH1 MYC HSF1 MMP9 PRKDC NBN CEBPA LIG4 PELP1 RAD23A REL SMAD3 SRC
EP300 ANXA1 BCL2L1 NFKB2 DNMT1 TP53 MAX MET POLB HSPB1 AHR BAK1 TNF XRCC4 ID2 MDM2 CCNE1 YY1 WT1
